Organism: Homo sapiens
Source: Enrichr library UK Biobank GWAS v1
Set type: genes mapped to variants associated with a trait
Resource: https://www.ukbiobank.ac.uk/tag/gwas/

Genes (17):
H2BC13, HLA-B, CARMIL1, NCR3, ZNF322, H2BC5, OR14J1, H2BC7, POM121L2, ATAT1, ZSCAN9, IER3, TRIM31, CSTPP1, LMTK2, SCAND3, IL20RB

Set: Number of fluid intelligence questions attempted within time limit 20128
